Organism: Homo sapiens
Source: Harmonizome dataset DisGeNET Gene-Disease Associations
Set type: disease
Association: gene-disease associations curated from genetic association studies
Measurement: genetic association by data aggregation from genome-wide association and other genetic association studies

Genes (8):
BCL2, CDKN2A, CTSB, GNAS, NRAS, PCNA, SLC7A5, TP53

Gene set: Advanced Laryngeal Squamous Cell Carcinoma
Link: https://www.disgenet.org/browser/0/1/0/C4727687
